Organism: Homo sapiens
Source: miEAA, NPInter mature

microRNAs (1):
hsa-miR-106a-3p

microRNA set: RP11-856B14.1
